Gene list: TG(16:1(9Z)/18:3(9Z,12Z,15Z)/20:3n6)
Species: Homo sapiens
Database: Harmonizome dataset HMDB Metabolites of Enzymes
Link: http://www.hmdb.ca/metabolites/HMDB48929
Set type: metabolite
Association: protein-metabolite associations by manual literature curation
Measurement: association by literature curation

Genes (34):
CPT1B, APOA4, CEL, MTTP, LIPF, APOA5, PNPLA4, MOGAT3, MGLL, PNLIPRP2, MOGAT2, DGAT1, SLC27A1, APOC3, APOA1, LIPA, LIPG, LPL, MOGAT1, CPT1A, APOE, APOB, P4HB, PLB1, PNLIP,
LIPC, CES1, CPT2, PNLIPRP1, PNPLA3, CD36, DGAT2, LIPE, CETP
